Organism: Xenopus tropicalis
Source: Gene Ontology annotations
Aspect: cellular component
Evidence codes: IBA biological aspect of ancestor

Genes annotated directly (1):
- itgb6: part of, IBA

GO term: integrin alphav-beta6 complex
An integrin complex that comprises one alphav subunit and one beta6 subunit.
Identifier: GO:0034685
Synonyms: alphav-beta6 integrin complex
Parent terms: is a integrin complex
